GO term: tetrahydrofolylpolyglutamate synthase activity
Species: Aspergillus nidulans FGSC A4
Database: Gene Ontology annotations
Description: Catalysis of the reaction: ATP + tetrahydrofolyl-(Glu)(n) + L-glutamate = ADP + phosphate + tetrahydrofolyl-(Glu)(n+1).
Identifier: GO:0004326
Synonyms: folylpolyglutamate synthase activity
Parent terms: is a acid-amino acid ligase activity
Aspect: molecular function
Evidence codes: IBA biological aspect of ancestor; IEA electronic annotation

Genes annotated directly (2):
- ANIA_03840 (tetrahydrofolate synthase): enables, IBA; IEA
- ANIA_04384 (dihydrofolate synthase): enables, IBA; IEA
